Drugs and their targets in the Therapeutic Target Database (DSigDB)
Organism: Homo sapiens
Each line gives the genes, then the name.

inhibitor of ADRA2B, ADRA2C, ADRA2A -> 1,2,3,4-tetrahydropyrazino[1,2-a]indole
inhibitor of ADRA2B, ADRA2C, ADRA2A -> 119257-33-9
inhibitor of ADRA2B, ADRA2C, ADRA2A -> CHEMBL154541
inhibitor of ADRA2B, ADRA2C, ADRA2A -> CHEMBL133947
inhibitor of ADRA2B, ADRA2C, ADRA2A -> Mezilamine
inhibitor of ADRA2B, ADRA2C, ADRA2A -> CHEMBL294562
inhibitor of ADRA2B, ADRA2C, ADRA2A -> 1-Naphthalenemethylamine
inhibitor of ADRA2B, ADRA2C, ADRA2A -> 2,3,4,5-Tetrahydro-1H-benzo[e][1,4]diazepine
inhibitor of ADRA2B, ADRA2C, ADRA2A -> 7,8-dichloro-1,2,3,4-tetrahydroisoquinoline
inhibitor of ADRA2B, ADRA2C, ADRA2A -> CHEMBL6310
inhibitor of ADRA2B, ADRA2C, ADRA2A -> 2,3,4,5-Tetrahydro-1H-benzo[c]azepine
inhibitor of ADRA2B, ADRA2C, ADRA2A -> CHEMBL350692
inhibitor of ADRA2B, ADRA2C, ADRA2A -> CHEMBL154945
inhibitor of ADRA2B, ADRA2C, ADRA2A -> CHEMBL293023
inhibitor of ADRA2B, ADRA2C, ADRA2A -> GNF-PF-3427
inhibitor of ADRA2B, ADRA2C, ADRA2A -> Isoindoline
inhibitor of ADRA2B, ADRA2C, ADRA2A -> 2,3,4,5-tetrahydrobenzo[f][1,4]thiazepine
inhibitor of ADRA2B, ADRA2C, ADRA2A -> Methylnoradrenaline
inhibitor of ADRA2B, ADRA2C, ADRA2A -> CHEMBL338311
inhibitor of ADRA2B, ADRA2C, ADRA2A -> (1,2,3,4-Tetrahydro-isoquinolin-3-yl)-methanol
inhibitor of ADRA2B, ADRA2C, ADRA2A -> Piperoxan
inhibitor of ADRA2B, ADRA2C, ADRA2A -> CHEMBL155109
inhibitor of ADRA2B, ADRA2C, ADRA2A -> 3-Methyl-1,2,3,4-tetrahydroisoquinoline
inhibitor of ADRA2B, ADRA2C, ADRA2A -> MOXONIDINE
inhibitor of ADRA2B, ADRA2C, ADRA2A -> CHEMBL152842
inhibitor of ADRA2B, ADRA2C, ADRA2A -> GNF-PF-3878
inhibitor of ADRA2B, ADRA2C, ADRA2A -> CHEMBL116945
inhibitor of ADRA2B, ADRA2C, ADRA2A -> CHEMBL294079
inhibitor of ADRA2B, ADRA2C, ADRA2A -> CHEMBL121531
inhibitor of ADRA2B, ADRA2C, ADRA2A -> 5-Aminomethyl-naphthalen-2-ol
inhibitor of ADRA2B, ADRA2C, ADRA2A -> 1,2,3,4-Tetrahydroisoquinoline
inhibitor of ADRA2B, ADRA2C, ADRA2A -> CHEMBL348034
inhibitor of ADRA2B, ADRA2C, ADRA2A -> CHEMBL154228
inhibitor of ADRA2B, ADRA2C, ADRA2A -> GNF-PF-2857
inhibitor of ADRA2B, ADRA2C, ADRA2A -> 1,2,3,4-tetrahydroisoquinolin-7-ol
inhibitor of ADRA2B, ADRA2C, ADRA2A -> 2,3,4,5-tetrahydro-1,4-benzoxazepine
inhibitor of ADRA2B, ADRA2C, ADRA2A -> CHEMBL130744
inhibitor of ADRA2B, ADRA2C, ADRA2A -> Tramazoline
inhibitor of ADRA2B, ADRA2C, ADRA2A -> CHEMBL131412
antagonist of ADRA2C -> ARC-239
